ubiquinone biosynthetic process
Xenopus laevis, Gene Ontology annotations

The chemical reactions and pathways resulting in the formation of ubiquinone, a lipid-soluble electron-transporting coenzyme.

Identifier: GO:0006744
Synonyms: coenzyme Q biosynthesis; coenzyme Q biosynthetic process; ubiquinone anabolism; ubiquinone biosynthesis; ubiquinone formation; ubiquinone synthesis
Parent terms: is a ubiquinone metabolic process; is a quinone biosynthetic process
Aspect: biological process
Evidence codes: IEA electronic annotation; ISS sequence or structural similarity

Genes annotated directly (5):
- coq5.L (coenzyme Q5, methyltransferase L homeolog): acts upstream of or within, ISS; IEA
- coq4.L (coenzyme Q4 L homeolog): acts upstream of or within, IEA; ISS
- coq9.S (coenzyme Q9 S homeolog): acts upstream of or within, IEA; ISS
- fdx2.L (ferredoxin 1-like L homeolog): acts upstream of positive effect, ISS
- coq9.L (coenzyme Q9 L homeolog): acts upstream of or within, IEA; ISS

Genes annotated directly: acts upstream of or within, IEA (11):
- coq2.L (coenzyme Q2 4-hydroxybenzoate polyprenyltransferase L homeolog)
- coq3.L (coenzyme Q3 methyltransferase L homeolog)
- coq6.L (coenzyme Q6 monooxygenase L homeolog)
- coq6.S (coenzyme Q6 monooxygenase S homeolog)
- coq7.L (coenzyme Q7 homolog, ubiquinone L homeolog)
- coq8a.L (coenzyme Q8A L homeolog)
- coq8a.S (coenzyme Q8A S homeolog)
- pdss1.L (decaprenyl diphosphate synthase subunit 1 L homeolog)
- pdss1.S (decaprenyl diphosphate synthase subunit 1 S homeolog)
- ubiad1.L (UbiA prenyltransferase domain containing 1 L homeolog)
- ubiad1.S (UbiA prenyltransferase domain containing 1 S homeolog)
